# COLO 205

Organism: Homo sapiens
Source: Enrichr library DepMap CRISPR GeneDependency CellLines 2023
Set type: genes whose CRISPR knockout reduces the fitness of a cancer cell line
Resource: https://depmap.org/

Genes (438):
SP1, PRORP, SLC33A1, MED24, PPCS, ALDH8A1, TAF13, HDAC4, RPL21, CSNK2A1, MPDU1, WDR70, PGM3, MRPL3, MDM2, DLST, DICER1, CTDSPL2, ITGB1, GALNTL5, OLIG3, H2BC17, PDE7B, MED7, RNF24,
UFM1, RRP36, EEF1E1, CLDN6, TYW5, CPD, PLAC9, TDP2, RAC3, KRTAP4-9, UFL1, SEC22A, ATF6, HIGD1A, PTTG1, CHMP1A, RBM7, AHCYL1, KRTAP19-6, TEX29, IGF1R, CEP350, ASCL5, ATIC, LCE1F,
GFM1, APC, RPL35A, MANF, ITGB5, MEAF6, GET4, PCDHA2, AGR3, CERS5, KIF14, RBPJ, TUBD1, FLCN, SLC25A22, CRYGD, ITGAV, RPL23A, CDCA3, CHTF18, MACROH2A1, LCN8, SCRN2, MYB, STXBP3,
NDUFA8, TIMM8A, FGG, NAMPT, ELF2, COIL, PFAS, HNRNPA1, ESRRA, SAT2, FCGR1A, TIPRL, SHISA4, KLF3, COG2, FERMT2, ZNF20, UQCRQ, CEND1, MIMS1, SLC20A1, ADH5, MED19, ATG9A, SCG3,
NCKAP1, ELOF1, USE1, SPATA21, INTS14, MMAB, SKAP2, RPL36A, CEP43, ODR4, ILK, THAP5, DNAJB6, RHOG, MRPL51, A1CF, KRTAP5-3, SINHCAF, MRGPRX1, EIF3K, CORO6, FER, PIK3CA, PSTK, TLN1,
RBM15, RRN3, METTL5, MRPS2, ASH2L, JMJD6, ABI3BP, AMZ2, KRT8, GRAP, PSME2, IL3, C18ORF21, H3C4, SREK1, EIF5B, GART, SLC2A1, C19orf25, SLC7A5, SLC4A7, AKR1B15, MOCS1, FOXA2, CEP55,
COA5, YWHAZ, CEP131, ACD, SDHB, C8orf33, VPS4B, SUMO2, NAF1, FOXP4, ASNS, H2BC26, WASF2, FURIN, TPTE2, RNASEK, CCDC137, RBM10, AIFM1, RPL15, DROSHA, IER3IP1, DUSP4, UNC5CL, RCHY1,
H1-3, RPS10, DRAM2, RCC2, RTN4IP1, ZNF695, H2AC7, TAPT1, TTC7A, GATA6, GNPNAT1, NPM1, SNRPD3, PIAS1, G3BP1, GMNN, ORC3, PMM2, SLC35A3, KRTAP5-1, STYX, CYB5R4, TNFRSF8, ZC3H4, ZDHHC20,
STAG1, RICTOR, NIBAN2, AGR2, MUC20, LYRM2, USF2, MCMBP, FLII, ISYNA1, TCF7, ZNF107, HCFC1R1, IFITM2, KAT7, MYSM1, UBA5, MED23, RAP1A, BECN1, CD46, CYC1, DYRK1A, CAD, NUP37,
UFC1, SLC3A2, ARID1A, YIPF5, FRS3, NASP, UQCRB, H4C5, PEX39, JPT1, PSG11, PINX1, COASY, SMG1, LLPH, ARL8B, TREML2, ARF1, FAM50A, ZNF844, IBA57, GCN1, RAB10, ZFAND3, TMEM131,
AZGP1, GRHL2, EEF1A1, EFR3A, PHF12, CDK6, SSBP1, DNAJB11, CCNE2, BRAP, AQP12B, RFK, KLF5, YEATS2, MTHFD1, NSMCE4A, ARHGAP11A, HJV, RAPGEFL1, MRPL12, HEATR3, RPL7L1, LSM12, ANP32A, SLC25A26,
RPL13A, IMPDH2, BRAF, MAPK1, LCMT1, RARS2, COP1, OSCP1, THOC6, PTP4A1, PLEKHN1, NT5C3A, ELAVL1, ARMC10, BRK1, COX4I1, CTNNB1, CA5A, SCYL1, PDCD6IP, TRMT11, PPP6R3, DHODH, PTK2, H2BC10,
RPS2, H3C11, CTNNA1, TRIM61, LCE2C, STARD7, ATP5MK, MRPL16, RRAGC, IFNGR1, NKAPD1, RPL6, CISD2, CCNC, MSL1, SFT2D2, INTS4, USP47, EIF3L, SAYSD1, EED, FAM171B, MGAT4A, TRERF1, DSG2,
SNTG1, FASN, CHTF8, DPH5, FBLIM1, RPSA, ZNF322, TCEAL7, STT3A, SOX9, TMEM50A, SLC7A1, EYA4, MRPL17, MRPL28, METTL6, TCERG1, STN1, TREML1, MAP2K1, FKBPL, MYBL2, CHURC1, RBIS, DET1,
PIM3, TSEN34, TGIF1, MED15, SAMD4B, UBE4B, TEDC1, CD276, TFAP4, STAG2, HNF1A, ZNF273, NFE2L2, BAP1, ENO1, QRSL1, DRG1, SDHA, DPCD, STX4, PARD6B, ADAT3, WDR36, ADSS2, EXOC8,
KMT5B, CD151, CNOT9, TAF11, TMEM167A, TACC3, SNRNP48, RABIF, THAP3, CCND3, SLC38A2, CENPO, ZCWPW2, WFDC13, THRAP3, DNAI4, FBXO9, PRKACA, IRS2, PEX7, VMA21, UBAP2L, PCM1, FERMT1, INTS13,
CXXC1, POT1, UNC45A, AKR7A3, PEF1, ITGA3, FADD, CTC1, BICRAL, LOC118142757, MICOS10, CAMLG, SLC1A5, TIPARP, DPH1, MBTPS2, TMEM276, ATXN10, ZNF681, SCNM1, CIT, ODF1, LIG4, INS, ZNF573,
ITPK1, RHBDF1, KRTAP10-9, EIF4E2, FPGS, TNS3, TIMM50, TAX1BP1, UMPS, EGFL7, UPF3A, TEN1, PCBD2
